Organism: Xenopus laevis
Source: Alliance of Genome Resources disease annotations
Evidence codes: IEA electronic annotation

Associated genes (4):
- slc26a2.2.L (solute carrier family 26 (sulfate transporter), member 2, gene 2 L homeolog): implicated via orthology, IEA based on SLC26A2 (Hsa)
- slc26a2.2.S (solute carrier family 26 (sulfate transporter), member 2, gene 2 S homeolog): implicated via orthology, IEA based on SLC26A2 (Hsa)
- slc26a2.L (solute carrier family 26 member 2 L homeolog): implicated via orthology, IEA based on SLC26A2 (Hsa)
- slc26a2.S (solute carrier family 26 member 2 S homeolog): implicated via orthology, IEA based on SLC26A2 (Hsa)

Disease: achondrogenesis type IB
An achondrogenesis that has material basis in mutation in the SLC26A2 gene which results in umbilical or inguinal hernia and a prominent rounded abdomen.
Identifier: DOID:0080055
Synonyms: ACG1B; achondrogenesis, Fraccaro type; achondrogenesis type 1B; Fraccaro achondrogenesis
Parent terms: is a autosomal recessive disease; is a achondrogenesis; is a achondroplasia
